Organism: Homo sapiens
Source: Enrichr library DisGeNET
Set type: genes associated with a disease
Resource: https://www.disgenet.org

Genes (570):
PLA2G2A, IGHV3-69-1, CDH1, EDN1, BMPR1A, ISG20, PKM, VEGFA, STK11, MIR199A2, NRG1, IL27, ETV6, TRIM24, MIR380, MIR21, EGF, PIK3CD, CSNK1G2, F9, HRAS, MIR154, TERT, CRY2, CCNA1,
MIR543, MT1A, CEBPB, KRAS, LEP, CFAP418, NOTCH3, SPHK1, RASGRP3, SIRT3, PRPF31, CDX2, ADAT2, TYMP, TMED7, MMP11, DEUP1, MIR219A1, CCR7, DIRC3, MIR379, UVRAG, ALOX5, HLA-B, NTRK1,
IFI27, MT-CO2, WNK1, STRN, ERC1, LPAR4, HLA-C, MIR493, PLA2G6, IL17RB, PDPK1, TTF2, MIRLET7B, CYP2D6, DNMT3A, WARS1, SHC3, SPRY2, RAF1, SNX5, PTGIS, MAP2K7, IQGAP1, APC, MIR99B,
RAP1GAP, BMAL1, MAPK1, FGF2, LOC102723407, MIR144, HABP2, SRRM2, NGFR, SLC2A1, ZNRD2, LGR5, NGF, HIF1A, CTNNB1, RASAL1, TUG1, BCL2, SHH, DKK1, RPE65, IL17RA, MIR451A, DIO2, LGALS3,
TIMP1, PCM1, GABPA, GAS8-AS1, ESR1, IRAK1, MIR34B, CCL20, EBP, AICDA, EIF1AX, CXCL10, PER2, NOS2, SFTPB, MIR433, NCOA4, PDGFRA, LOC390714, SLC5A5, SCEL, PROK2, S100A13, TPCN1, ATF1,
GOLGA5, RPL36A, RACK1, PPP1R13L, CALM2, CASP2, MIR608, S100A1, RSPO1, CPSF2, RASSF10, CDC45, ABCG2, GGT2P, GGTLC4P, IL17D, MET, CCDC6, MAPK3, KLLN, VAV3, VTRNA2-1, CKS2, GGT1, MIR412,
MIR376A2, TERF2IP, IL2RA, ERRFI1, ANXA1, OGFR, VDR, ACKR3, ZIC1, HTC2, HLA-DRB6, MIR221, CXCL8, MIR369, IL11, TRIM33, SGSM3, DIO3, TK1, ALK, FN1, WDR20, HLA-DRB1, HMGB2, MIR758,
MIR136, TTF1, ROCK1, RPIA, IL22, RABGEF1, FOXP3, EML4, NNMT, FOXE1, BRD2, PRKCE, LAIR1, CHL1, VHL, RNH1, LOXL1, CYP24A1, PDGFRB, ITCH, SMUG1, ENG, MIR134, EZH2, PYCARD,
BRCA1, TMED7-TICAM2, LDHA, TERC, GABRB2, ZCCHC12, FOXA2, HLA-DRB9, S100A11, TRIM27, PTGES, EPHA2, TG, MMRN1, MIR127, JUN, CXCR4, DAP, CD82, CDKN2A, TIPARP, USP33, SERPINA5, MIR149, MIR485,
TPM3, TPR, TGFA, MIR656, MIR222, SLC16A2, SELL, FOXM1, TGFB1, MIR411, MIR190A, MIR574, CALM1, EIF4EBP1, NQO1, HSP90AA1, PIK3CG, PTK2B, HLA-G, WNT5A, TICAM2, EDNRB, FSD1L, RET, MARK1,
DPP4, MIR410, SUMO1, MT1X, DNMT1, MIR1193, PSMD9, LOC105379528, SYT1, MYC, SETD2, SIRT6, SRF, NTRK3, PTGS2, PSG1, MIR376B, SPP1, PJA2, PDPN, RUNX2, SNAI1, GPLD1, CELP, IGHG1,
MIR495, S100A6, MIR409, STAT3, MT1G, PLD2, NAMA, MIR329-1, INSR, DCK, SERPINE1, MIR20A, CITED1, CDC23, NOTCH1, ICAM1, GH1, CALM3, PLG, NECTIN1, USF1, PITX2, HOPX, MIR300, DCTN6,
EPCAM, MIR323A, SMAD4, IGF1R, S100B, FASN, IL17A, FSD1, PTCH2, MIR655, LGALS1, MIR487A, MIR382, MIR376A1, SCN10A, XKR4, PROK1, ESR2, MIR375, TWIST1, MIR663A, VIM, CD38, MDM2, AFAP1L2,
GGTLC5P, HSP90AB1, PTCSC2, PTEN, IYD, SULT1E1, MGMT, CCR3, CD68, ZHX2, CSF1R, MIR323B, KDR, B2M, CA9, MIR539, RBM45, DKK3, CD63, KIT, PTCSC1, MLH1, PTCSC3, KIDINS220, CDKN1B,
PRL, HUS1, DICER1, CHEK1, ZEB2, CA12, AKT3, MIR377, TAS2R38, GDF1, NOS3, ELF3-AS1, CKAP4, SERPINA1, LEPR, BTRC, BGLAP, MMP9, STK17B, HDAC4, TLR1, IGF1, RAB23, ANGPT2, TLR3,
CD274, BEGAIN, HLA-DQB1, CYP19A1, NCAM1, MIR1197, MIR146B, MAP2K1, IL4, MIR337, RELA, PLAU, ZEB1, FCGR3B, CCL21, NFE2L2, REV1, KAT5, CRKL, PTCH1, MIR29A, ALCAM, RNU1-55P, MAP3K8, EPHB2,
HMGB1, HGF, TLR10, VEGFC, MST1, NFKB1, THBS1, CCND2-AS1, WDR1, IL11RA, KSR1, CXCL14, CCR2, SRGAP1, TFG, PPARG, CPAP, S100A4, DUSP6, AHR, RAP1A, CTSB, TPO, SLIT2, CDH6,
CDKN3, MDK, THRB, NDUFA13, FLI1, TLR4, CTSL, RASSF1, EPHB4, CREM, DYNC1H1, CXCL12, NUCLEOLIN, LDOC1, TEK, PGR, CNKSR1, SNAI2, ATG7, CASP8, TLR6, PCNA, CSF1, MIR431, TIMP3,
MIR3144, PPP2R5C, SLC5A8, PTN, SLC35F2, GGTLC3, GLA, NRAS, CCND1, CHFR, HOOK3, MEN1, HLA-A, MIR889, EHD2, AKT1, SLC6A9, SEMA6A, AURKB, TP63, TKTL1, MCL1, TRAF6, MIR432, PIK3CA,
KAZN, PDGFC, MIR146A, TP53, MIR150, ARL11, MIR376C, TSHR, PIK3CB, MAP3K5, ZNRF3, TFF3, CHEK2, MIR199A1, CRABP1, PROX1, DIO1, FOS, TNF, XRCC3, WDR11, FOXO3, MIR299, NKX2-1, GAS1,
FPR2, MIR494, USP22, ITGB2, ABCB6, MTDH, CD44, MIR496, MIR130B, BRAF, MTOR, MIR1247, IL1A, FAS, FCGR3A, JAG1, PARP1, MIR370, PSMD6-AS1, MIR3151, LOC110806263, HT, MIR487B, SELE, VEGFD,
CDKN1A, EWSR1, IGHV3OR16-7, SDHB, CD74, P2RX7, XIAP, SIRT1, MIR770, NPC2, MIR933, MUC1, XRCC1, LAMB3, RTN4IP1, PLA2G1B, KRT19, PTPRJ, STUB1, EDNRA, UCP2, FLT1, CD1A, MIR126, MIR381,
EGFR, MTF1, IDH1, DIO3OS, DACT2, EGR2, ATM, MIR654, PAX8, ECRG4, PCNX2, ID1, ABL1, MIR155, MIR122, GORASP1, DHRS3, RARB, IL2, B4GALNT3

Gene list: Papillary thyroid carcinoma
